Compound: WAY-646194
Species: Homo sapiens
Database: Probes & Drugs

Targets (4):
- FFP: biochemical pActivity 5.3
- MAPT (microtubule associated protein tau): biochemical pActivity 5.55
- LMNA (lamin A/C): biochemical pActivity 5.0
- ALDH1A1 (aldehyde dehydrogenase 1 family member A1): biochemical pActivity 4.4
